Organism: Homo sapiens
Source: miEAA, miRTarBase mature

microRNAs (2):
hsa-miR-26b-5p, hsa-miR-335-5p

microRNA set: CRTAM
